GO term: transcription regulator complex
Species: Arabidopsis thaliana
Database: Gene Ontology annotations
Description: A protein complex that is capable of associating with DNA by direct binding, or via other DNA-binding proteins or complexes, and regulating transcription.
Identifier: GO:0005667
Parent terms: is a protein-containing complex
Child terms with annotated genes: RNA polymerase I transcription regulator complex (5); NuRD complex (2); transcription repressor complex (20); snRNA-activating protein complex (2); RNA polymerase II transcription regulator complex (97); RNA polymerase III transcription regulator complex (15); RNA polymerase IV transcription regulator complex (5); sigma factor antagonist complex (7)
Aspect: cellular component
Evidence codes: IBA biological aspect of ancestor; IDA direct assay; IEA electronic annotation

Genes annotated directly (4):
- AT2G13640 (Transcription factor IIS family protein): part of, IDA PMID:12139003
- ELF3 (hydroxyproline-rich glycoprotein family protein): part of, IDA PMID:21753751; IBA
- ELF4 (EARLY FLOWERING-like protein (DUF1313)): part of, IDA PMID:21753751
- PCL1 (Homeodomain-like superfamily protein): part of, IDA PMID:21753751

Genes annotated directly: part of, IBA (21):
- HAC2 (histone acetyltransferase of the CBP family 2)
- KIWI (ssDNA-binding transcriptional regulator)
- SLK2 (SEUSS-like 2)
- SLK1 (SEUSS-like 1)
- AT5G09240 (ssDNA-binding transcriptional regulator)
- SEU (SEUSS transcriptional co-regulator)
- AT5G42060 (DEK, chromatin associated protein)
- HAC12 (histone acetyltransferase of the CBP family 12)
- AT1G64490 (DEK, chromatin associated protein)
- AT1G23230 (mediator of RNA polymerase II transcription subunit)
- YY1 (zinc finger (C2H2 type) family protein)
- TOE3 (target of early activation tagged (EAT) 3)
- SLK3 (SEUSS-like 3)
- KELP (transcriptional coactivator p15 (PC4) family protein (KELP))
- AP2 (Integrase-type DNA-binding superfamily protein)
- HAC4 (histone acetyltransferase of the CBP family 4)
- AT4G12750 (Homeodomain-like transcriptional regulator)
- RBR1 (retinoblastoma-related 1)
- PFT1 (phytochrome and flowering time regulatory protein (PFT1))
- HAC5 (histone acetyltransferase of the CBP family 5)
- HAC1 (histone acetyltransferase of the CBP family 1)

Genes annotated directly: part of, IEA (10):
DEL1 DEL2 DPA DEL3 DPB ATE2F2 E2F3 E2F1 TAF4 TAF4B

Further genes annotated to more specific terms (139):
AHBP-1B, ALY1, ALY2, ALY3, AT1G04930, AT1G07470, AT1G07480, AT1G10585, AT1G10586, AT1G12400, AT1G12540, AT1G17450, AT1G18340, AT1G19485, AT1G31240, AT1G42615, AT1G49520, AT1G53200, AT1G55750, AT1G58766, AT1G59077, AT1G59453, AT1G59460, AT1G59470, AT1G62886,
AT1G62975, AT1G71200, AT1G75510, AT2G22370, AT2G28230, AT2G32840, AT2G40630, AT2G45100, AT2G45250, AT3G02160, AT3G02420, AT3G15420, AT3G19080, AT3G31900, AT3G32280, AT3G32330, AT3G49400, AT3G49410, AT3G52270, AT3G61420, AT4G09070, AT4G17020, AT4G20330, AT4G20340, AT4G20810,
AT4G20970, AT4G21010, AT4G24440, AT4G25400, AT4G25410, AT4G30825, AT4G35540, AT4G39160, AT5G02850, AT5G03220, AT5G03500, AT5G15570, AT5G20170, AT5G24450, AT5G51780, AT5G51790, AT5G59230, ATSDI1, BHLH100, BHLH101, bHLH38, bHLH39, CAK4, CDKD1;1, CDKD1;3,
CHR34, CYCH;1, DRD1, EER4, GTF2H2, HAF01, HAF2, HOS15, LEC1, MBD02, MBD3, MED31, MED6, MEE12, MEE65, MSI1, MYB3R-3, MYB4R1, NF-YA1, NF-YA10, NF-YA2, NF-YA3, NF-YA4, NF-YA5, NF-YA6,
NF-YA8, NF-YA9, NF-YB1, NF-YB10, NF-YB2, NF-YB3, NF-YB4, NF-YB5, NF-YB6, NF-YB7, NF-YB8, NF-YC1, NF-YC2, NPR1, OBF5, PC-MYB1, RAP74, SIG2, SIG4, SIGA, SIGC, SIGE, SIGF, SRD2, SWP,
TAF11, TAF11b, TAF12, TAF2, TAF5, TAF6B, TAF7, TAF8, TAFII15, TAFII21, TAFII59, TGA6, XPB1, XPB2
